Organism: Caenorhabditis elegans
Source: WormEnrichr library RNAi Phenotypes WormBase 2018
Set type: genes associated with a phenotype

Genes (17):
atp-3, calu-1, cox-5B, cyc-1, dpy-13, elo-2, fat-1, fat-2, fat-3, fat-4, fat-5, fat-6, fat-7, mtm-3, nhr-49, pept-1, ssl-1

Set: short WBPhenotype:0000324
